microRNA set: PROX1-AS1
Species: Homo sapiens
Database: miEAA, NPInter mature

microRNAs (9):
hsa-miR-877-3p hsa-miR-1197 hsa-miR-486-3p hsa-miR-362-5p hsa-miR-199b-5p hsa-miR-500b-5p hsa-miR-199a-5p hsa-miR-144-3p hsa-miR-3129-5p
